microRNA set: CYR61
Species: Homo sapiens
Database: miEAA, miRTarBase mature

microRNAs (33):
hsa-miR-3622b-3p, hsa-miR-155-5p, hsa-miR-142-3p, hsa-miR-1303, hsa-miR-3622a-3p, hsa-miR-29a-5p, hsa-miR-1204, hsa-miR-515-5p, hsa-miR-124-3p, hsa-miR-4652-3p, hsa-miR-604, hsa-miR-647, hsa-miR-548l, hsa-miR-3912-5p, hsa-miR-3973, hsa-miR-519e-5p, hsa-miR-634, hsa-miR-5586-3p, hsa-miR-30a-3p, hsa-miR-455-3p, hsa-miR-4743-3p, hsa-miR-302a-5p, hsa-miR-622, hsa-miR-22-3p, hsa-miR-122b-5p,
hsa-miR-26b-5p, hsa-miR-6516-5p, hsa-miR-5695, hsa-miR-630, hsa-miR-100-5p, hsa-miR-20a-3p, hsa-miR-6762-3p, hsa-miR-205-5p
